Organism: Rattus norvegicus
Source: Rat Genome Database disease ontology annotations
Evidence codes: ISO sequence orthology

Genes annotated directly (1):
- Pdhb: ISO from CTD; ISO from OMIM; ISO from ClinVar PMID:15138885

Disease: Pyruvate Dehydrogenase E1-Beta Deficiency
Identifier: DOID:9004857
Synonyms: PDHBD; PDHB-RELATED CONDITION
Parent terms: is a pyruvate decarboxylase deficiency
